Organism: Drosophila melanogaster
Source: FlyBase gene groups

Members (5):
rig, Gem3, Gem4b, Gem2, Smn

Gene group: Survival motor neuron complex - gem4b variant (SMN-C-4B)
Identifier: FBgg0001831
Parent terms: subgroup of Survival motor neuron complex variants (SMN-CPX)
